Gene set: HP_INCREASED_ARM_SPAN
Species: Homo sapiens
Database: MSigDB 2026.2.Hs, Human Phenotype Ontology
Description: Increased arm span. Increased length of the arm span (length from one end of an individual's arms measured at the fingertips to the other when raised parallel to the ground at shoulder height at a one-hundred eighty degree angle). [https://orcid.org/0000-0002-0736-9199]
Exact source: HP:0012771

Members (8):
- NSD1 (nuclear receptor binding SET domain protein 1)
- TGFB3 (transforming growth factor beta 3)
- APC2 (APC regulator of Wnt signaling pathway 2)
- TRAPPC2 (trafficking protein particle complex subunit 2)
- DLG4 (discs large MAGUK scaffold protein 4)
- TAF4 (TATA-box binding protein associated factor 4)
- FBN1 (fibrillin 1)
- EMILIN1 (elastin microfibril interfacer 1)
